PD230364
Homo sapiens, Probes & Drugs

Targets (4):
- FBXO3 (F-box protein 3): biochemical pActivity 5.43
- FFP: biochemical pActivity 5.05
- KDM4E (lysine demethylase 4E): biochemical pActivity 4.5
- RORC (RAR related orphan receptor C): biochemical pActivity 4.7
